SLC18A2 (Homo sapiens): relations recorded in curated interaction databases

SLC18A2 interacts with ABCB8 (BioGRID) [PMID 33961781]; ABHD17B (BioGRID) [PMID 33961781]; ADCK1 (BioGRID) [PMID 33961781]; APOB (BioGRID) [PMID 33961781]; APOOL (BioGRID) [PMID 33961781]; ARF5 (BioGRID) [PMID 33961781]; ATL3 (BioGRID) [PMID 33961781]; BAIAP2 (BioGRID) [PMID 33961781]; BRICD5 (IntAct/BioGRID) [PMID 32296183]; BTAF1 (BioGRID) [PMID 33961781]; CD320 (BioGRID) [PMID 33961781]; CFHR5 (IntAct/BioGRID) [PMID 32296183]; CLEC16A (BioGRID) [PMID 33961781]; CMTM5 (IntAct/BioGRID) [PMID 32296183]; COG1 (BioGRID) [PMID 33961781]; COG2 (BioGRID) [PMID 33961781]; COQ5 (BioGRID) [PMID 33961781]; CSNK1A1 (HPRD) [PMID 9045708]; CSNK2A1 (HPRD) [PMID 9045708]; CSNK2A2 (HPRD) [PMID 9045708]; CXCR2 (IntAct/BioGRID) [PMID 32296183]; DDX19B (BioGRID) [PMID 33961781]; DNAAF5 (BioGRID) [PMID 33961781]; DNAJC5 (BioGRID) [PMID 29997244]; DOLK (BioGRID) [PMID 33961781].
SLC18A2 interacts with DYM (BioGRID) [PMID 33961781]; EBP (BioGRID) [PMID 33961781]; ECPAS (BioGRID) [PMID 33961781]; ELOVL4 (BioGRID) [PMID 33961781]; EXOC2 (BioGRID) [PMID 33961781]; EXOC3 (BioGRID) [PMID 33961781]; EXOC5 (BioGRID) [PMID 33961781]; EXOC6 (BioGRID) [PMID 33961781]; FUNDC2 (BioGRID) [PMID 33961781]; GET1 (BioGRID) [PMID 33961781]; GPD2 (BioGRID) [PMID 33961781]; GPR151 (IntAct/BioGRID) [PMID 32296183]; HACD2 (BioGRID) [PMID 33961781]; HIP1R (BioGRID) [PMID 33961781]; HSD17B7 (BioGRID) [PMID 33961781]; IMMT (BioGRID) [PMID 33961781]; INTS5 (BioGRID) [PMID 33961781]; JAK1 (BioGRID) [PMID 33961781]; KNTC1 (BioGRID) [PMID 33961781]; MCU (BioGRID) [PMID 33961781]; MFSD5 (IntAct/BioGRID) [PMID 32296183]; MFSD8 (BioGRID) [PMID 33961781]; MPC2 (BioGRID) [PMID 33961781]; MTFP1 (BioGRID) [PMID 33961781]; MTX1 (BioGRID) [PMID 33961781].
SLC18A2 interacts with MTX3 (BioGRID) [PMID 33961781]; MZT2B (BioGRID) [PMID 33961781]; NDFIP1 (BioGRID) [PMID 33961781]; NDUFC2 (BioGRID) [PMID 33961781]; NEK6 (BioGRID) [PMID 33961781]; NEK7 (BioGRID) [PMID 33961781]; NKG7 (IntAct/BioGRID) [PMID 32296183]; NOMO1 (BioGRID) [PMID 33961781]; NR2F2 (BioGRID) [PMID 33961781]; ORC5 (BioGRID) [PMID 33961781]; ORMDL2 (BioGRID) [PMID 33961781]; ORMDL3 (BioGRID) [PMID 33961781]; OTULIN (BioGRID) [PMID 33961781]; PARK7 (BioGRID) [PMID 22554508]; PDXDC1 (BioGRID) [PMID 33961781]; PEX16 (BioGRID) [PMID 33961781]; PTPMT1 (BioGRID) [PMID 33961781]; PXMP2 (BioGRID) [PMID 33961781]; RAB32 (BioGRID) [PMID 33961781]; RAB39B (BioGRID) [PMID 33961781]; RAB3A (BioGRID) [PMID 33961781]; RARS2 (BioGRID) [PMID 33961781]; RNASEL (BioGRID) [PMID 33961781]; SERINC1 (BioGRID) [PMID 33961781]; SLC25A17 (BioGRID) [PMID 33961781].
SLC18A2 interacts with SLC25A24 (BioGRID) [PMID 33961781]; SLC25A25 (BioGRID) [PMID 33961781]; SLC25A33 (BioGRID) [PMID 33961781]; SLC25A52 (BioGRID) [PMID 33961781]; SLC29A1 (BioGRID) [PMID 33961781]; SLC35B2 (BioGRID) [PMID 33961781]; SLC6A3 (BioGRID) [PMID 19357284]; SLC7A1 (IntAct/BioGRID) [PMID 32296183]; SLC7A6 (BioGRID) [PMID 33961781]; STK39 (BioGRID) [PMID 33961781]; STOML1 (BioGRID) [PMID 33961781]; SYNGR2 (BioGRID) [PMID 33961781]; TBRG4 (BioGRID) [PMID 33961781]; TELO2 (BioGRID) [PMID 33961781]; TFB2M (BioGRID) [PMID 33961781]; TLCD4 (BioGRID) [PMID 33961781]; TMEM109 (IntAct/BioGRID) [PMID 32296183]; TMEM126B (BioGRID) [PMID 33961781]; TOMM6 (IntAct/BioGRID) [PMID 32296183]; TRAPPC2 (BioGRID) [PMID 33961781]; TRAPPC2B (BioGRID) [PMID 33961781]; TRAPPC5 (BioGRID) [PMID 33961781]; TTI2 (BioGRID) [PMID 33961781]; TTK (BioGRID) [PMID 33961781]; TUBGCP2 (BioGRID) [PMID 33961781].
SLC18A2 interacts with TUBGCP4 (BioGRID) [PMID 33961781]; UBXN8 (BioGRID) [PMID 33961781]; UFL1 (BioGRID) [PMID 33961781]; VPS50 (BioGRID) [PMID 33961781]; VPS52 (BioGRID) [PMID 33961781].